Organism: Homo sapiens
Source: DGIdb

Targets (13):
- ALDH1A1 (aldehyde dehydrogenase 1 family member A1): DTC
- CYP2C9 (cytochrome P450 family 2 subfamily C member 9): DTC
- CYP3A5 (cytochrome P450 family 3 subfamily A member 5): PharmGKB
- PDE3B (phosphodiesterase 3B): inhibitor; GuideToPharmacology
- TSHR (thyroid stimulating hormone receptor): DTC
- CYP1A2 (cytochrome P450 family 1 subfamily A member 2): DTC
- PDE3A (phosphodiesterase 3A): inhibitor; ChEMBL, GuideToPharmacology, TEND, TTD, TdgClinicalTrial
- CYP2D6 (cytochrome P450 family 2 subfamily D member 6 (gene/pseudogene)): DTC
- CYP2C19 (cytochrome P450 family 2 subfamily C member 19): DTC
- CSF2 (colony stimulating factor 2): NCI
- VEGFA (vascular endothelial growth factor A): NCI
- CYP3A4 (cytochrome P450 family 3 subfamily A member 4): DTC
- THBD (thrombomodulin): NCI

Compound: CILOSTAZOL
